Organism: Homo sapiens
Source: Enrichr library Orphanet Augmented 2021
Set type: genes associated with a disease
Resource: http://www.orphadata.org/

Genes (101):
GALR1 HERC2P8 ORC4 MGAT4C ZNF26 INTU MAGI2 MCF2L2 ZSCAN30 REXO1L1P FAM227A MYLK3 FRK CCDC122 COL28A1 OLA1P3 ADAMTSL3 KIF6 ZNF793 TMEM212 ZC3H11D ZNF891 PCDHA4 TMEM182 ZBTB8B
PLEKHA5 XKR4 ODF2L FBXL2 CACNA1A CDKL5 ZNF471 USP8 KCNV1 RUFY2 MORC4 SLC35E3 TIGD1 SCRG1 HTN1 FTO ADAM32 CSPG4P12 CYP46A1 CCDC144A WTIP KCNJ6 OR11A1 TMEM45A MIPOL1
DNAL1 TBC1D8B ATXN3 C8orf34 EFHC1 CFAP69 FAM241A ZNF774 WDPCP CFAP54 SRGAP1 FAM47E MAB21L3 RPAP2 KIAA1328 SPINK9 OPHN1 FAM228B ASB3 ATP9B ZNF562 PGM5P2 FBXO15 HNRNPA1P54 TTC7B
EFCAB6 FSIP2 ASTN2 SHISA9 GPR137C NEDD4 FGF13 CLN5 RILPL1 CCDC30 MTRFR MBD5 KPNA5 ZNF713 BLOC1S6 NOPCHAP1 C4orf36 ABCC9 GLIPR1L2 KCNB1 AGO3 SPATA6L SLC9A4 DMAC2L NEGR1
GNRHR2

Gene set: X-linked intellectual disability-cerebellar hypoplasia syndrome ORPHA:137831
